Organism: Homo sapiens
Source: Harmonizome dataset HMDB Metabolites of Enzymes
Set type: metabolite
Association: protein-metabolite associations by manual literature curation
Measurement: association by literature curation

Genes (34):
SLC27A1, DGAT1, PNPLA4, APOA1, PNLIPRP1, CPT1A, CETP, APOA4, MOGAT3, CPT1B, DGAT2, LIPC, P4HB, MGLL, CPT2, PNLIPRP2, CES1, LIPF, PNLIP, MTTP, LPL, LIPG, PNPLA3, APOC3, CEL,
APOE, APOA5, LIPE, MOGAT2, CD36, MOGAT1, PLB1, APOB, LIPA

Gene set: TG(24:0/20:5(5Z,8Z,11Z,14Z,17Z)/18:3(6Z,9Z,12Z))
Link: http://www.hmdb.ca/metabolites/HMDB47639
